Organism: Rattus norvegicus
Source: miEAA, GO Annotations indirect mature

microRNAs (6):
rno-miR-34a-5p, rno-miR-200a-3p, rno-miR-9a-5p, rno-miR-93-5p, rno-miR-138-5p, rno-miR-140-5p

microRNA set: protein lysine deacetylase activity (GO:0033558)
